# GOMF_HYDROLASE_ACTIVITY_ACTING_ON_ACID_ANHYDRIDES

Organism: Homo sapiens
Source: MSigDB 2026.2.Hs, GO molecular function

hydrolase activity, acting on acid anhydrides

Members (835):
CHD2, RAB1B, SETX, DIRAS1, AGAP4, HSPA4, RUVBL1, RAB15, DDX10, ATP8A1, RAB5C, ARL5A, ARL10, SNRNP200, DNM1L, IRGC, TOR2A, GNAT3, DDX53, RASEF, ABCG1, ATP13A4, ABCC8, SMPDL3A, TRIM23,
SKIC2, SAR1A, NUDT14, KIF3C, VCP, SPG7, ACIN1, GIMAP7, RGS7, DHX9, ACTA1, FBH1, ATP11C, RAB11B, GNG12, ATP2C2, TUBB1, ABCB5, TOR4A, NUDT17, ZGRF1, ATP5PO, FLAD1, RAB11A, ARL13B,
RAB19, TRIP13, GNAI2, NUDT18, TOR3A, NSF, TCP1, PIF1, GBP2, ALPL, PLPP4, GNAI3, CCT6A, RAB21, ARL6, DDX4, ATF7IP, GBP7, DDX46, SWSAP1, DDX19B, KIF13B, PLPP5, SHOC1, PMS2,
VWA8, GNAS, DIRAS3, DUT, RHOBTB2, ATAD5, RAB41, ATAD2B, GFM1, ADPRM, RAP1BL, ATP10D, AGAP2, ATP9A, MYO19, ATP8B1, GIMAP1, MOV10, HSPA13, ASMTL, SMARCA5, ACTG2, ARF3, FITM1, NUDT6,
AGAP7P, RAD54L2, DHX33, ABCA5, GNL1, HBS1L, DXO, RHOQ, CHD7, RFC1, GNA15, REM1, GNAQ, MYO1E, RHOT1, ATP2B1, TUBB2A, RNF112, FITM2, ACTC1, DDX21, NRAS, GTPBP4, KATNAL2, OPA1,
TDRD12, SMC1B, ABCB9, TUBB, MLH1, LONP1, ATL2, BMS1, CLPX, PPA1, NLRP1, ATP7B, RASA1, ABCB1, MYH4, RASL10B, GNB1, RERGL, ARF6, ATP13A2, NUDT22, PLPP6, ABCA6, ARL2, RAB4A,
ABCA8, RHOT2, RAB12, RAB14, PMS2P1, DHX34, AGAP9, ERCC2, HELB, ABCC3, ARL13A, GNB3, SEPTIN11, TUBB2B, RAB5B, XRCC6, RAB33A, XRCC5, ABCC2, SEPTIN6, RUVBL2, HSP90AB2P, MORC2, GSPT2, GNAZ,
CCT3, RAB39A, DDX31, ABCB8, MTG1, ERCC3, DHX8, CDC42, DDX49, DCP2, MORC3, RASD1, SRCAP, HSP90AB4P, ITPA, SEPTIN9, RAC1, NUDT12, RAB40A, MTIF2, RAB34, GNL2, NUDT3, RGS3, NVL,
MRAS, ATP1A1, RAB3C, DHX57, TUBA8, MCM7, KIFC2, RGS2, ABCG8, ABCC1, IFT27, DDX24, EEF1A1, BCS1L, IRGM, AGAP11, AFG1L, DDX19A, RAC2, GBP6, RAB6D, RAB35, ATP11A, RGS4, RAB33B,
ASCC3, ENTPD4, SEPTIN14, DDX23, RAB1A, TTF2, RECQL, GNG3, ZNG1C, TBCC, ARL11, HSP90B2P, RAB40AL, DOLPP1, DDX41, RGS11, ARL14, MYO9B, GNG5, ARL16, KIF2C, ACTA2, KIF16B, EIF2S3B, RGS9,
CHD4, RAB31, HSPD1, RAD54B, CHTF18, DCTPP1, ARF4, KIF5B, ABCA10, DDX6, GBP4, MYO3A, TOR1B, TWNK, TUBA1C, HSP90AB1, CPLANE2, DHX58, GET3, ATP10B, PSMC2, GNA11, KIF1A, DRC11L, KIF5C,
RABL2B, ARL4D, POLQ, RAP2B, RAB20, KRAS, ATL3, PSMC3, ATP12A, RHOH, RAB2B, HELLS, PPA2, RAP1B, RGS5, ABCF1, DDX11L8, RHEB, RTEL1, ABCC11, PMS2P3, BLM, SMARCA4, ATP2C1, SMC2,
ATP13A1, ATP6V1H, KIF9, DDX59, RRAGA, DDX12P, ARL4C, DHX29, ATAD3C, RND1, SEPTIN10, ARF1, PHOSPHO1, RRAS, RHOG, HSP90AB3P, CHD1, GTPBP3, ENTPD2, RASL12, NAV2, GEM, DDX27, ENPP5, ARL17B,
ARL1, RHOA, DHX40, PSMC6, NUDT1, PRUNE1, RAB4B, RAB9A, DNM2, RHEBL1, HYOU1, FIGN, ABCB6, CARNS1, RAD51, MTG2, GNAI1, CANT1, HSPA7, SEPTIN5, TUBAL3, SMC5, RASL10A, FANCM, RAB42,
RIT1, TUBA4B, GTPBP10, AQR, ARHGAP35, RAB6C, RAB23, KIF18A, NUGGC, GUF1, CCT4, NUDT19, RAB37, GTPBP8, ABCA13, KIF2B, TRAP1, LHPP, ACTB, IFT22, RHOC, GPN2, PSMC4, AGAP3, HSPA6,
ATP8B2, HSP90AA5P, RGS13, APTX, SMC1A, ARL5C, REM2, RNF213, AFG2A, GIMAP2, ABCA7, RAB10, ENTPD5, KIF12, RNGTT, KIF13A, ABCC4, RHOV, WRNIP1, RAB8A, RAP1A, DRC11, RABL3, DDX18, GSPT1,
KIF7, KIF25, ACTG1, SUPV3L1, ATP2A2, DAP3, BTAF1, EEF2, RAB5A, WRN, TDRD9, ARL5B, TSR1, ATP13A3, ATP10A, HSPA1B, TOR1A, GNGT1, GIMAP4, RAB7B, KIF18B, RRAGB, RHOU, DCP1B, HSP90AA4P,
NUDT15, NKIRAS1, FIGNL2, ABCD2, DNM1, ATP8B3, MX1, MCM9, RALA, DHX37, HSPA2, EFL1, RHOF, GBP3, KIF19, ABCA9, PRUNE2, ATP6V1A, MYO5A, HRAS, SEPTIN4, DDX56, SLFN11, RECQL4, RAB28,
NUDT9, HSPA9, HSPA5, RAB8B, KATNAL1, DNM3, NUDT11, HLTF, IGHMBP2, BRIP1, MYH3, RGS17, DDX5, ENTPD8, DDX47, EEF1A2, ABCD3, DHX32, GIMD1, TUBA3D, DRG1, VPS4A, PMS2P6, RGS12, PMS2P5,
MCM4, ARL3, EIF5B, PEX6, DDX11, DHX30, RHOD, SPAST, HSP90B1, EFTUD2, ABCB11, RAP2C, CCT2, DDX25, DDX39A, KIF21B, KIF21A, RABL2A, RAB6A, MCM6, ATP5F1C, RAB36, RALB, RGS16, IFIH1,
RECQL5, TAP1, INO80, HFM1, TUBB4B, GNG5B, RGS10, GNGT2, RAB40C, ABCC10, DHX36, RRAS2, SEPTIN1, RAB39B, HSPA1L, EIF2S3, ADRB3, ENPP4, PFN2, CCT7, SMCHD1, RERG, DDX17, TAP2, GNAT2,
GBP5, NUDT4B, TUBB8B, PMS1, RAB26, RGS6, ABCC9, GNAT1, RAB29, DDX60, DNM1P34, EIF4A2, LINC03106, RAD50, GNA14, NLRP3, GNB2, RAB1C, ANXA7, MLH3, ABCC12, RND2, TUBB6, MYH8, KIF27,
KIF3B, IDE, ATP4A, GTPBP2, RGS1, NUDT8, RGS21, RAB24, DDX42, TUBA4A, RHOJ, TUFM, EEFSEC, ZNG1A, RAB3A, DDX55, CHD9, SEPTIN2, ABCG2, NAV3, ATP2B2, ATP13A5, RASD2, RAB18, RAB43,
KIF2A, PLPP1, SRPRA, ABCE1, GNA12, GNA13, TUBB4A, MSH2, ABCD4, GNG8, SEPTIN7, HSPA8, ATP11B, ATP2A1, GNG4, CRACR2A, ABCB10, SMC4, ABCA3, GNG10, VPS4B, ABCA2, ATAD2, SMC3, ABCA1,
ATP8B4, GTPBP1, HSPA1A, KIF22, FIGNL1, CLPB, DDX54, SEPTIN3, ZNG1F, ENTPD7, PSMC5, RAB40B, MOV10L1, TUBA1B, GNAL, ATP9B, ATP2A3, ENTPD3, UPF1, CHD1L, ZNG1E, ATP5F1A, RAB7A, GCH1, RAB25,
ENTPD1, ACYP2, ATP1A4, RGS19, RFC2, CCT8, ATAD3B, TUBA1A, CHD8, RAB27B, RFC5, RAB9B, RHOBTB1, RAC3, ARL8B, RAB3B, GNG7, RABL6, MX2, MMAA, GNB5, PGP, DDX60L, SMARCA1, RASL11B,
NUDT16, KIF17, RHOBTB3, NUDT5, GFM2, MMUT, ABCG5, GARS1, RASL11A, NKIRAS2, GNG2, ABCC6, ABCA12, G3BP1, ENTPD6, DDX51, SELENOO, EIF4A3, GIMAP6, HSP90AA2P, PSMC1, HELZ2, RRAGC, MCM2, AFG3L2,
MCM5, GNG11, KIF28P, NLRP10, RIT2, MFN2, GNG14, SEPTIN8, ABCC5, MTREX, KATNA1, DCP1A, KIF20B, COQ8B, PEX1, ENPP1, GPN3, KIF3A, ATAD1, DDX1, RND3, ARL15, ATP8A2, AGAP1, ATP7A,
MCM8, ATRX, ERCC6L, DDX39B, ZRANB3, SEPTIN12, GPN1, ABCA4, SRP54, AFG2B, ACYP1, KIFC1, HSP90AA1, NUDT13, RAB2A, ENPP3, ATP2B3, RAP1GAP, RHOB, RAB13, KIF14, RRAGD, RGS8, CHD3, ABCD1,
SAR1B, RFC4, ABCF2, RIOK1, DHX15, RAB30, DCPS, EIF4A1, ABCB7, TUBA3E, SMARCAL1, ARF5, KIF5A, RAB32, RIGI, TUBB3, KIF6, GIMAP8, GBP1, ATAD3A, DDX52, KIF1C, TUBB8, EEF1A1P5, DDX43,
YME1L1, LONP2, FHIT, ZNG1B, ARL8A, RGS18, GIMAP5, DDX50, RAB17, MDN1, DIRAS2, DRG2, HELZ, DNAJC27, DHX16, DDX28, DHX38, AK6, RAP2A, RRAD, ATP2B4, RAB3D, ATP1A3, SMARCA2, SLC25A42,
ABCG4, DHX35, SMARCAD1, NUDT7, RAB6B, YTHDC2, HSPA14, ARL4A, CHD6, CCT5, THTPA, C10orf88, AGAP6, HSPA4L, LSG1, KIF1B, MFN1, DDX3Y, KIF15, NUDT10, OLA1, DNA2, NUDT4, MORC4, RGS20,
ERCC6, MCM3, KIF23, RAD54L, ORC1, CHD5, HSPH1, GNAO1, RAB22A, RAN, TUBA3C, NTPCR, RAB38, KIF20A, DDX20, CFTR, AGAP5, HELQ, ABCB4, ARL9, ABCF3, RAB27A, TPPP, ARHGAP5, NUDT2,
DDX3X, RGS14, CCT6B, ARHGDIB, ATP1A2, ARFRP1, ERAS, RAB44, LRRK2, ATL1

Exact source: GO:0016817
